regulation of circadian sleep/wake cycle, non-REM sleep (GO:0045188)
Rattus norvegicus, miEAA, GO Annotations indirect mature

microRNAs (2):
rno-miR-7a-5p rno-miR-7b
